LSM11
Homo sapiens, miEAA, miRTarBase mature

microRNAs (24):
- hsa-miR-497-5p
- hsa-miR-195-5p
- hsa-miR-548p
- hsa-miR-15a-5p
- hsa-miR-7151-3p
- hsa-miR-550a-5p
- hsa-miR-1271-3p
- hsa-miR-5186
- hsa-miR-6081
- hsa-miR-6838-5p
- hsa-miR-15b-5p
- hsa-miR-6807-5p
- hsa-miR-3613-3p
- hsa-miR-545-3p
- hsa-miR-16-5p
- hsa-miR-548at-5p
- hsa-miR-3116
- hsa-miR-4438
- hsa-miR-550a-3-5p
- hsa-miR-424-5p
- hsa-miR-6504-5p
- hsa-miR-3064-5p
- hsa-miR-4781-5p
- hsa-miR-661
